4-amino-4-deoxychorismate lyase activity
Saccharomyces cerevisiae S288C, Gene Ontology annotations

Catalysis of the reaction: 4-amino-4-deoxychorismate = 4-aminobenzoate + H+ + pyruvate.

Identifier: GO:0008696
Synonyms: aminodeoxychorismate lyase activity
Parent terms: is a oxo-acid-lyase activity
Aspect: molecular function
Evidence codes: IDA direct assay; IEA electronic annotation; RCA reviewed computational analysis

Genes annotated directly (1):
- ABZ2 (aminodeoxychorismate lyase ABZ2): enables, IDA PMID:17873082; IEA; RCA (part of chorismate metabolic process; occurs in cytosol; has input 4-amino-4-deoxychorismate(1-); has output pyruvate; has output hydron); RCA (part of tetrahydrofolate interconversion; occurs in cytosol; has input 4-amino-4-deoxychorismate(1-); has output pyruvate; has output hydron); 2 more
